microRNA set: positive regulation of cholesterol efflux (GO:0010875)
Species: Mus musculus
Database: miEAA, GO Annotations indirect mature

microRNAs (52):
- mmu-let-7b-5p
- mmu-miR-138-5p
- mmu-miR-142a-5p
- mmu-miR-144-3p
- mmu-miR-146a-5p
- mmu-miR-146b-5p
- mmu-miR-155-5p
- mmu-miR-17-5p
- mmu-miR-181a-5p
- mmu-miR-1843b-5p
- mmu-miR-188-3p
- mmu-miR-1896
- mmu-miR-190a-5p
- mmu-miR-195a-5p
- mmu-miR-1971
- mmu-miR-1981-5p
- mmu-miR-199a-5p
- mmu-miR-19b-3p
- mmu-miR-200a-3p
- mmu-miR-203-3p
- mmu-miR-204-5p
- mmu-miR-217-5p
- mmu-miR-22-3p
- mmu-miR-223-3p
- mmu-miR-24-3p
- mmu-miR-26a-5p
- mmu-miR-27a-3p
- mmu-miR-27b-3p
- mmu-miR-297a-5p
- mmu-miR-297b-3p
- mmu-miR-298-5p
- mmu-miR-29b-3p
- mmu-miR-301b-3p
- mmu-miR-3057-3p
- mmu-miR-33-3p
- mmu-miR-33-5p
- mmu-miR-335-3p
- mmu-miR-340-5p
- mmu-miR-34a-5p
- mmu-miR-425-5p
- mmu-miR-466a-3p
- mmu-miR-466d-3p
- mmu-miR-466e-3p
- mmu-miR-466l-3p
- mmu-miR-466n-3p
- mmu-miR-467g
- mmu-miR-669f-3p
- mmu-miR-669m-3p
- mmu-miR-709
- mmu-miR-758-3p
- mmu-miR-7b-5p
- mmu-miR-9-5p
